Organism: Mus musculus
Source: Alliance of Genome Resources curated wild-type expression
Aspect: anatomical structure

Genes expressed here (6):
- Emcn (endomucin): (TS25, immunohistochemistry) PMID:33373688
- Fras1 (Fraser extracellular matrix complex subunit 1): (TS26, immunohistochemistry) PMID:15623520
- Grb10 (growth factor receptor bound protein 10): (TS25, immunohistochemistry) PMID:19833122
- Lpl (lipoprotein lipase): (TS25, immunohistochemistry) PMID:21059267
- Pecam1 (platelet/endothelial cell adhesion molecule 1): (TS28, immunohistochemistry) PMID:28052263; (TS24, immunohistochemistry) PMID:22782339; 1 more
- Plvap (plasmalemma vesicle associated protein): (TS24, immunohistochemistry) PMID:22782339

Structure: capillary endothelium
Identifier: EMAPA:36292
Parent terms: is a blood vessel endothelium; part of capillary
